telomeric DNA binding (GO:0042162)
Caenorhabditis elegans, WormEnrichr library GO Molecular Function AutoRIF

Set type: genes linked to the term through PubMed papers that mention both

Genes (9):
rap-1, ceh-37, daf-16, hmg-5, plp-1, trt-1, mrt-2, pot-2, trf-1
